Relations of Homo sapiens IFNL3 in curated interaction databases, through Pathway Commons

IFNL3 interacts with B3GALNT2 (BioGRID) [PMID 33961781]; HIKESHI (BioGRID) [PMID 33961781]; IL10RB (HPRD) [PMID 12469119]; ISG15 (IntAct/BioGRID) [PMID 28514442]; SDCBP (IntAct) [PMID 26787460]; STAT1 (BioGRID) [PMID 33961781].
IFNL3 is in a complex with IFNLR1 (IntAct) [PMID 14681455, 30936491]; IL10RB (IntAct) [PMID 14681455, 30936491]; JAK1 (IntAct) [PMID 14681455, 30936491]; TYK2 (IntAct) [PMID 14681455, 30936491].